# abnormal vasculogenesis

Organism: Mus musculus
Source: Mouse Genome Informatics, Mammalian Phenotype annotations of single-gene genotypes

aberrant process of the initial establishment of the vascular network

Genes whose perturbation gives this phenotype (50):
- Krt1 (keratin 1): Krt1<tm1Tmm>/Krt1<tm1Tmm> PMID:23132931
- Capns1 (calpain, small subunit 1): Capns1<tm1Pag>/Capns1<tm1Pag> PMID:10825211
- Paxip1 (PAX interacting (with transcription-activation domain) protein 1): Paxip1<L5Jcs4>/Paxip1<L5Jcs4> PMID:18710940
- Parl (presenilin associated, rhomboid-like): Parl<tm1.1Bdes>/Parl<tm1.1Bdes> PMID:30578322
- Fn1 (fibronectin 1): Fn1<tm1Hyn>/Fn1<tm1Hyn> PMID:8306876
- l11Jus9: l11Jus9/l11Jus9 PMID:16466971
- Ovol2 (ovo like zinc finger 2): Ovol2<tm1Sito>/Ovol2<tm1Sito> PMID:17573777
- Pnpla6 (patatin-like phospholipase domain containing 6): Pnpla6<tm1Mos>/Pnpla6<tm1Mos> PMID:14749382
- Pdpk1 (3-phosphoinositide dependent protein kinase 1): Pdpk1<tm1Ejm>/Pdpk1<tm1Ejm> PMID:15116068
- Shh (sonic hedgehog signaling molecule): Shh<tm1(EGFP/cre)Cjt>/Shh<tm1(EGFP/cre)Cjt> PMID:23873040
- Plpp3 (phospholipid phosphatase 3): Plpp3<tm1Stw>/Plpp3<tm1Stw> PMID:12925589
- Myl7 (myosin, light polypeptide 7, regulatory): Myl7<tm1(cre)Krc>/Myl7<tm1(cre)Krc> PMID:14573518
- Cdh5 (cadherin 5): Cdh5<tm1Hub>/Cdh5<tm1Hub> PMID:10207135; Cdh5<tm1Hub>/Cdh5<tm1Hub> PMID:15855637; Cdh5<tm1.1Pec>/Cdh5<tm1.1Pec> PMID:10428027; 2 more
- Plcg1 (phospholipase C, gamma 1): Plcg1<tm2Gcrp>/Plcg1<tm2Gcrp> PMID:11744703
- Hdac7 (histone deacetylase 7): Hdac7<tm1Eno>/Hdac7<tm1Eno> PMID:16873063
- Cxcr4 (C-X-C motif chemokine receptor 4): Cxcr4<tm1Tng>/Cxcr4<tm1Tng> PMID:20829512
- Myc (Myc proto-oncogene, bHLH transcription factor): Myc<tm1Jlc>/Myc<tm1Jlc> PMID:12368264
- Tgfbr3 (transforming growth factor, beta receptor III): Tgfbr3<tm1.1Jba>/Tgfbr3<tm1.1Jba> PMID:17704211; Tgfbr3<tm1.1Jba>/Tgfbr3<tm1.1Jba> PMID:25382630
- Pofut1 (protein O-fucosyltransferase 1): Pofut1<tm1Pst>/Pofut1<tm1Pst> PMID:12697902; Pofut1<tm2Pst>/Pofut1<tm1Pst> PMID:16227600
- Rapgef2 (Rap guanine nucleotide exchange factor (GEF) 2): Rapgef2<tm1.1Tkat>/Rapgef2<tm1.1Tkat> PMID:17826737
- Smad5 (SMAD family member 5): Smad5<tm1.1Huy>/Smad5<tm1.1Huy> PMID:14502571
- Rxra (retinoid X receptor alpha): Rxra<tm2Ipc>/Rxra<tm4.1Ipc> PMID:11171393; Rxra<tm4.1Ipc>/Rxra<tm4.1Ipc> PMID:11171393
- Unc5b (unc-5 netrin receptor B): Unc5b<tm1Matl>/Unc5b<tm1Matl> PMID:15510105
- Ep300 (E1A binding protein p300): Ep300<tm1Reck>/Ep300<+> PMID:14517255
- Notch1 (notch 1): Notch1<tm2Pst>/Notch1<tm2.1Pst> PMID:18227520
- Agtr2 (angiotensin II receptor, type 2): Agtr2<tm1Gsb>/Y PMID:10373225
- Tra2b (transformer 2 beta): Tra2b<tm1.2Bwir>/Tra2b<tm1.2Bwir> PMID:20190275
- Hhex (hematopoietically expressed homeobox): Hhex<tm1Cwb>/Hhex<tm1Cwb> PMID:15459110
- Pdcd10 (programmed cell death 10): Pdcd10<tm1.1Wami>/Pdcd10<tm1.1Wami> PMID:20371769
- Ramp2 (receptor (calcitonin) activity modifying protein 2): Ramp2<tm1.1Tash>/Ramp2<+> PMID:18097473
- Dh (dominant hemimelia): Dh/Dh PMID:6067803; Dh/Dh<+> PMID:6067803
- Tomm7 (translocase of outer mitochondrial membrane 7): Tomm7<em1Yihc>/Tomm7<em1Yihc> PMID:30354240
- Ccm2 (cerebral cavernous malformation 2): Ccm2<Gt(RRG051)Byg>/Ccm2<Gt(RRG051)Byg> PMID:19151727
- Mb (myoglobin): Mb<tm1Wlm>/Mb<tm1Wlm> PMID:11304494
- Pbx1 (pre B cell leukemia homeobox 1): Pbx1<tm1.1Febe>/Pbx1<tm1.1Febe> PMID:17082260
- Stk11 (serine/threonine kinase 11): Stk11<tm1.2Rdp>/Stk11<tm1.2Rdp> PMID:12226664
- Fbxw7 (F-box and WD-40 domain protein 7): Fbxw7<tm1Kin>/Fbxw7<tm1Kin> PMID:14672936
- Memo1 (mediator of cell motility 1): Memo1<m1Will>/Memo1<m1Will> PMID:26746790
- Abi1 (abl interactor 1): Abi1<tm1Pen>/Abi1<tm1Pen> PMID:21173240
- Dock1 (dedicator of cytokinesis 1): Dock1<tm1.1Ysfk>/Dock1<tm1.1Ysfk> PMID:20829512
- Raf1 (Raf1 proto-oncogene, serine/threonine kinase): Raf1<tm1Ulb>/Raf1<tm1Ulb> PMID:11296227
- Rad23b (RAD23 homolog B, nucleotide excision repair protein): Rad23b<tm1Gvh>/Rad23b<tm1Gvh> PMID:11809813
- Crebbp (CREB binding protein): Crebbp<Gt(U-San)112Imeg>/Crebbp<Gt(U-San)112Imeg> PMID:10216070; Crebbp<tm1Sis>/Crebbp<tm1Sis> PMID:10906457
- Tdg (thymine DNA glycosylase): Tdg<tm1.1Abc>/Tdg<tm1.1Abc> PMID:21722948
- Kdr (kinase insert domain protein receptor): Kdr<orv>/Kdr<orv> PMID:21305688
- Fes (Fes proto-oncogene, tyrosine kinase): Fes<tm2Mcs>/Fes<tm2Mcs> PMID:11977979
- Hsd17b7 (hydroxysteroid (17-beta) dehydrogenase 7): Hsd17b7<tm1Gibo>/Hsd17b7<tm1Gibo> PMID:18669642
- Qki (quaking, KH domain containing RNA binding): Qki<qk-k2>/Qki<qk-k2> PMID:11892011
- Enpp2 (ectonucleotide pyrophosphatase/phosphodiesterase 2): Enpp2<tm1.1Vart>/Enpp2<tm1.1Vart>
- Cd44 (CD44 antigen): Cd44<tm1Mak>/Cd44<tm1Mak> PMID:16816384

Further genes annotated to more specific terms (5):
Creld1, Foxo1, Piezo1, Ptprb, Ttn

Identifier: MP:0001622
Synonyms: vasculogenesis abnormalities
Parent terms: is a abnormal vascular development
Child terms with annotated genes: absent organized vascular network (8)
